Relations of Saccharomyces cerevisiae BUB1 in curated interaction databases, through Pathway Commons

BUB1 interacts with BUB3 (IntAct/BioGRID) [PMID 7969164, 10688190, 10704439, 10837255, 11283351, 11726501 and 11 more]; CDC20 (IntAct/BioGRID) [PMID 10704439, 11726501, 17634282]; CUL3 (IntAct) [PMID 16554755]; DSN1 (BioGRID) [PMID 17634282, 21107429, 22521787, 24402315]; ENO1 (IntAct) [PMID 11805837]; ISM1 (IntAct) [PMID 16554755]; IST1 (IntAct/BioGRID) [PMID 20489023]; MLC1 (IntAct/BioGRID) [PMID 16554755]; NAB2 (BioGRID) [PMID 19840948]; SKP1 (BioGRID) [PMID 12769845]; SND1 (IntAct) [PMID 16554755]; SRC1 (IntAct) [PMID 16554755]; SSA1 (IntAct) [PMID 19536198]; SSA2 (IntAct) [PMID 19536198].
BUB1 is in a complex with BUB3 (IntAct) [PMID 10837255, 14681455, 17227844, 23174302, 24066227, 24402315].